autosomal dominant intellectual developmental disorder 30
Mus musculus, Alliance of Genome Resources disease annotations

An autosomal dominant intellectual developmental disorder that has material basis in an autosomal dominant mutation of the ZMYND11 gene on chromosome 10p15.3.

Identifier: DOID:0070060
Synonyms: autosomal dominant intellectual developmental disorder-30 with speech delay and behavioral abnormalities; autosomal dominant intellectual disability 30; autosomal dominant mental retardation 30; autosomal dominant non-syndromic intellectual disability 30; MRD30; ZMYND11-related condition
Parent terms: is a autosomal dominant intellectual developmental disorder
Evidence codes: IEA electronic annotation

Associated genes (1):
- Zmynd11 (zinc finger, MYND domain containing 11): implicated via orthology, IEA based on ZMYND11 (Hsa)
